Organism: Homo sapiens
Source: ChEA3 tissue library, cervix
Content: genes co-expressed with the factor in samples of this tissue

Co-expressed genes (300):
FZD7, ORMDL3, SPARC, TMEM43, MAGED2, ITGB5, PBXIP1, CALHM2, CHST3, COL12A1, APP, CLSTN1, TGFB2, SEC61A1, FBLN1, FYCO1, LRIG1, NBL1, WFS1, TIMP2, LRP10, TP53I3, ITM2C, CD81, APLP2,
LAMB1, PSAP, CHPF, EVA1B, LRP1, ZDHHC7, MFGE8, ADAMTS7, PLPP1, COL1A1, ATP2B4, DGCR2, LTBP1, STIMATE, LAMC1, TSPAN9, CLDN23, WBP1L, KANK2, CD99L2, TXNDC5, RANBP10, SCARB2, AEBP1, C1S,
CLIP2, COL6A2, FSTL1, RRBP1, C1R, MDK, GTF2IP4, COL6A1, MBTPS1, THBS2, TRAM2, PCDHGB2, OLFML2A, NPR2, SH3PXD2B, FBN1, ISLR, VAT1, PIP4K2B, PAM, KCNK2, MRC2, ITGAV, BGN, EFEMP2,
EMILIN1, TGOLN2, CKAP4, PTPN13, MXRA8, ECM1, ZDHHC1, CPXM1, USP22, RFX8, PALLD, GNS, PTTG1IP, PHF2, HMCN1, TPST1, IGFBP1, PGAP3, SAP30L, IRS1, APPL2, NIPAL2, SMG6, ADAM33, SCARF2,
BCL2L10, LOXL1, LAMA4, COL6A3, SNAP91, NYNRIN, PLEKHA4, RND3, COL1A2, PKD2, SPON2, WNT2, SYNJ2, RBM24, LRRN1, SNX21, COL14A1, HFM1, RTN4, SRPX2, PAMR1, NR0B1, TCEAL2, DCN, MICAL1,
PLPP4, EXT2, ZFYVE1, XG, PTGDR, SELENOP, MAP1A, PTGFR, FNDC4, ATRN, KIF3C, SERPINF1, MMP2, CYP7B1, PROS1, CTSO, ASAP3, TRIB2, NEO1, SUN1, KIDINS220, C1QTNF5, PTGES3P1, MAN1A1, ANGPTL2,
HSD17B14, VGLL4, ECE1, VAT1L, PCDHA7, RP11-798K23.5, PCDHGA11, AR, PCDHGB7, HOXD12, LOX, LUM, GPSM1, RERE, PRRX1, GRN, SERPING1, CD276, CEMIP, ABR, STK38, PCDHB3, RET, KCND2, PCDHGB4,
TMOD1, MTCL3, PCDHA6, HS3ST5, TMEM185A, PDGFRA, GPRASP2, THY1, TMEM131, HOXD13, EXOC7, FAM171A1, C6orf89, METTL24, GFPT2, SFRP1, TGFBR2, CYBRD1, COL24A1, HEPH, NFATC4, PCDHGA12, SPSB1, BRINP1, RBMXP4,
CTSK, MEX3B, DDAH2, SGIP1, TAGLN, CDO1, SLC7A8, LRRC66, DOK5, FOXJ2, CD99, RNF144A, TNFSF12, FAM162B, CNOT12, ANO10, MAP3K3, PCDHA3, CALD1, STON1, QSOX1, PKIG, SSC5D, CTDSP2, PCDHGA3,
MXRA5Y, ELFN1, CORO2B, CTHRC1, LRCH2, TBKBP1, APBB1, CDC50A, SETBP1, PCDHB5, NR2F2, TBC1D3E, PDGFC, TMEM200A, SPHKAP, LL0XNC01-240C2.1, ZBTB47, GPAT4, TMEM215, CNRIP1, GPNMB, LOC100421166, TENM4, FMOD, LPAR1,
GSN, STAT2, SHISA4, SNX9, POMC, NLGN1, PTPRA, LAYN, KLHDC8B, EPS8, UBE2D3P3, H2BW2, GNA14, RP11-703I16.3, ALAD, RAB9B, TMEFF1, ZNF502, CYP39A1, MAGED4B, TCEAL7, DEPP1, CCDC178, CATSPERT, FAP,
IGF2R, GSC, GPC6, CACHD1, MMP14, MAGED4, TMSB15A, HHIPL1, CXCL12, NDN, MEGF8, PURG, ACOT1, HOXA13, CYTH3, OLFML3, COL9A2, BMERB1, SERPINE2, WT1, CNTNAP3P1, MAP1B, TMEM35A, POSTN, SLC2A12

Transcription factor: NFE2L1 (NFE2 like bZIP transcription factor 1)
